Organism: Homo sapiens
Source: TransmiR v3, ChIP-seq

Level 1: binding at a predicted promoter (5):
hsa-mir-10396a, hsa-mir-12136, hsa-mir-3648-2, hsa-mir-6724-3, hsa-mir-8089

Level 2: binding at a promoter supported by high-throughput data (1):
- hsa-mir-6866

Transcription factor: SALL2 (spalt like transcription factor 2)
